LINC02133
Homo sapiens, Enrichr library lncHUB lncRNA Co-Expression

Set type: genes whose expression correlates most with the named gene across public RNA-seq samples
Resource: https://amp.pharm.mssm.edu/lnchub/

Genes (100):
HOPX, HMGB3, TDRD10, LRIG3, NUP210L, TCIM, CCNJL, OSMR, ANKRD1, C1orf116, SLC1A7, TRNAU1AP, OR52N2, LGSN, FHOD1, SUSD2, SRD5A3, BLVRA, SCNN1B, XAGE1B, HLA-DQB2, NDNF, LPCAT1, PTGS2, CCZ1,
ZDHHC9, GPR171, KCNS3, IL37, CDC42, ICAM4, C16orf89, DRAM1, SLC34A2, CAPN2, XPR1, TMEM125, LDAF1, ZDHHC16, ADGRF1, MALL, PLA2G4A, CCZ1B, SFTA2, CXCL17, GLB1L3, ROS1, MYBPHL, XKRX, USP27X,
DAGLB, POU6F2, GALNT10, NINJ2, NAPSA, IFNAR2, SUN3, GDE1, PLCH1, BEAN1, CAPN8, SLC22A31, KPNA7, RNASE1, DPY19L1, TREM1, TRAM1, SHISA3, SFTPB, IFT57, CDKL2, CNEP1R1, CTSH, BMP3, PCP4L1,
BTBD9, SLC9A5, ADGRF5, WFDC3, CCDC185, CEACAM6, ITPRID1, PCDH8, XAGE1A, TFAP2D, B3GNT7, RLN3, PIP5KL1, WFDC10B, EMB, FAM227A, CYSLTR1, SMURF2, HS6ST2, CLPTM1L, VKORC1L1, CEACAM8, OR9A4, GGTLC1, ICAM1
